Gene list: SC-7300 (CREBBP)
Species: Homo sapiens
Database: Harmonizome dataset NURSA Protein Complexes
Set type: protein complex
Association: protein-protein complex associations by identification of protein in complex recovered using IP-MS
Measurement: protein complex by immuno-precipitation followed by mass spectrometry

Genes (10):
- PCNA (proliferating cell nuclear antigen)
- TUBB (tubulin beta class I)
- CREBBP (CREB binding lysine acetyltransferase)
- HSPA1L (heat shock protein family A (Hsp70) member 1 like)
- FHL3 (four and a half LIM domains 3)
- HSPA5 (heat shock protein family A (Hsp70) member 5)
- DCD (dermcidin)
- TOP2A (DNA topoisomerase II alpha)
- SYNE2 (spectrin repeat containing nuclear envelope protein 2)
- TUBA1C (tubulin alpha 1c)
